# Coactabs

Organism: Homo sapiens
Source: DSigDB
Evidence: text mining of abstracts

Genes named with it (1):
- AMBP (alpha-1-microglobulin/bikunin precursor): PMID 22030858, 24107388, 21776311, 22019184, 21466767
